GO term: plasma membrane selenite transport
Species: Homo sapiens
Database: Gene Ontology annotations
Description: The directed movement of inorganic selenite (HSeO3-1 at physiological pH) across a plasma membrane.
Identifier: GO:0097080
Synonyms: plasma membrane hydrogenselenite transport
Parent terms: is a transmembrane transport
Aspect: biological process
Evidence codes: IDA direct assay; IEA electronic annotation

Genes annotated directly (1):
- SLC39A8 (solute carrier family 39 member 8): involved in, IDA PMID:27166256; IEA
